G protein-coupled receptor internalization
Dictyostelium discoideum, Gene Ontology annotations

The process that results in the uptake of a G protein-coupled receptor into an endocytic vesicle.

Identifier: GO:0002031
Synonyms: G-protein coupled receptor internalization
Parent terms: is a receptor internalization; part of desensitization of G protein-coupled receptor signaling pathway
Aspect: biological process
Evidence codes: IEA electronic annotation; IGI genetic interaction

Genes annotated directly (2):
- adcB (C2 calcium-dependent membrane targeting domain-containing protein): involved in, IGI with adcC (part of chemotaxis to cAMP) PMID:25143405; IEA
- adcC (C2 calcium-dependent membrane targeting domain-containing protein): involved in, IGI with adcB (part of chemotaxis to cAMP) PMID:25143405; IEA
